Organism: Homo sapiens
Source: Enrichr library Virus-Host PPI P-HIPSTer 2020
Set type: human proteins that interact, or are predicted to interact, with a virus or viral protein
Resource: http://phipster.org/

Genes (25):
- ATM (ATM serine/threonine kinase)
- BRCA1 (BRCA1 DNA repair associated)
- CD55 (CD55 molecule (Cromer blood group))
- CXADR (CXADR cell adhesion molecule)
- FN1 (fibronectin 1)
- GRB2 (growth factor receptor bound protein 2)
- MCM7 (minichromosome maintenance complex component 7)
- PSMC4 (proteasome 26S subunit, ATPase 4)
- RAD23B (RAD23 nucleotide excision repair protein B)
- RFC5 (replication factor C subunit 5)
- SFN (stratifin)
- SRC (SRC proto-oncogene, non-receptor tyrosine kinase)
- STAT1 (signal transducer and activator of transcription 1)
- STAT3 (signal transducer and activator of transcription 3)
- TAP2 (transporter 2, ATP binding cassette subfamily B member)
- TERF1 (telomeric repeat binding factor 1)
- TERF2 (telomeric repeat binding factor 2)
- TK1 (thymidine kinase 1)
- VCP (valosin containing protein)
- YWHAB (tyrosine 3-monooxygenase/tryptophan 5-monooxygenase activation protein beta)
- YWHAE (tyrosine 3-monooxygenase/tryptophan 5-monooxygenase activation protein epsilon)
- YWHAG (tyrosine 3-monooxygenase/tryptophan 5-monooxygenase activation protein gamma)
- YWHAH (tyrosine 3-monooxygenase/tryptophan 5-monooxygenase activation protein eta)
- YWHAQ (tyrosine 3-monooxygenase/tryptophan 5-monooxygenase activation protein theta)
- YWHAZ (tyrosine 3-monooxygenase/tryptophan 5-monooxygenase activation protein zeta)

Gene set: Echovirus E12 polyprotein region 7
